GO term: glucose 1-dehydrogenase [NAD(P)+] activity
Species: Sus scrofa
Database: Gene Ontology annotations
Description: Catalysis of the reaction: beta-D-glucose + NAD(P)+ = D-glucono-1,5-lactone + NAD(P)H.
Identifier: GO:0047936
Parent terms: is a glucose dehydrogenase activity; is a oxidoreductase activity, acting on the CH-OH group of donors, NAD or NADP as acceptor
Child terms with annotated genes: glucose 1-dehydrogenase (NADP+) activity (1)
Aspect: molecular function
Evidence codes: IDA direct assay; IEA electronic annotation

Genes annotated directly (2):
- DHDH (dihydrodiol dehydrogenase): enables, IDA PMID:11306093
- H6PD (hexose-6-phosphate dehydrogenase/glucose 1-dehydrogenase): enables, IEA
